Microtus majori: curated Gene Ontology annotations
Source: UniProt-GOA
Evidence codes: ISS sequence or structural similarity

mitochondrial inner membrane (cellular component, GO:0005743)
- MT-CYB (Cytochrome b): located in, ISS
